# PMC3134378__F3

Organism: Homo sapiens
Source: Harmonizome dataset PFOCR Pathway Figure Associations 2023
Set type: pathway

Regulation of HIF-1A by the PI3K pathway (Pathway Figure Optical Character Recognition, )

Genes (8):
- PTEN (phosphatase and tensin homolog)
- EIF4E (eukaryotic translation initiation factor 4E)
- TSC2 (TSC complex subunit 2)
- TSC1 (TSC complex subunit 1)
- CA9 (carbonic anhydrase 9)
- PML (PML nuclear body scaffold)
- MTOR (mechanistic target of rapamycin kinase)
- KRAS (KRas proto-oncogene, GTPase)

Study: PMC3134378
Link: https://pfocr.wikipathways.org/figures/PMC3134378__F3.html
